GO term: mitochondrion-plasma membrane adaptor activity
Species: Saccharomyces cerevisiae S288C
Database: Gene Ontology annotations
Description: The binding activity of a molecule that brings together a mitochondrial outer membrane and a plasma membrane either via membrane lipid binding or by interacting with a mitochondrial outer membrane protein, to establish or maintain the localization of the mitochondrion.
Identifier: GO:0140443
Synonyms: mitochondrion plasma membrane adaptor activity; mitochondrion plasma membrane tether activity; plasma membrane-mitochondrion adaptor activity; plasma membrane-mitochondrion tether activity
Parent terms: is a membrane-membrane adaptor activity
Aspect: molecular function
Evidence codes: IDA direct assay

Complexes and other annotated entities (1):
- MECA complex: enables, IDA PMID:23341591
